cellular protein localization (GO:0034613)
Caenorhabditis elegans, WormEnrichr library GO Biological Process AutoRIF Predicted zscore

Set type: genes predicted for the term from their co-expression with genes already linked to it

Genes (200):
afd-1, ags-3, ain-1, apb-1, arrd-25, arrd-4, atf-2, atf-6, B0250.12, bath-38, bath-9, baz-2, bed-2, C05D9.7, C05E11.3, C06A6.2, C16H3.3, C17H11.6, C56E6.2, cap-1, cdh-9, ced-10, ced-11, ceh-20, ceh-34,
ceh-58, ceh-6, cey-1, cfz-2, chd-7, cnt-2, csk-1, cst-1, cutl-28, cwn-2, daf-19, dct-1, ddr-2, dgn-1, dip-2, dlg-1, dmd-4, dpy-21, dpy-27, dsh-1, dyf-7, ebax-1, EEED8.15, EEED8.2, egl-27,
epc-1, epn-1, ergi-1, exc-4, eya-1, F11D5.1, F14B4.1, F20C5.6, F26E4.7, F33E2.5, F33G12.6, F35D2.3, F38B6.6, F38B7.3, F46H5.4, F47G4.4, F48F7.6, F52G3.1, F53B3.5, F57A8.1, F57G12.1, F58H1.5, F59B2.8, F59C12.3, faxc-1,
fbxc-51, flcn-1, ftt-2, gei-4, gldi-4, gmeb-1, goa-1, hbl-1, hil-3, his-24, his-72, hmg-1.1, hmg-1.2, hmg-11, hmp-1, hpk-1, hrpa-1, ifa-3, ife-4, igcm-3, ina-1, inso-1, irx-1, jmjd-3.1, K01A2.3,
K04B12.2, K09F5.6, kal-1, klc-2, ldb-1, let-526, let-60, let-607, lgl-1, lrch-1, lsy-22, M01B2.10, M03D4.4, mab-20, madd-2, magi-1, marc-4, mbk-2, mec-8, mel-11, mig-10, mig-13, mig-2, miz-1, mls-2,
mnp-1, mps-2, nab-1, ncam-1, ncx-3, nhr-20, nhr-32, nhr-46, nhr-49, nlr-1, nra-3, osg-1, pat-9, pbrm-1, pha-4, pix-1, pkn-1, plx-2, pmk-3, pqn-53, prkl-1, pros-1, pxd-1, R02D5.1, rabr-1,
rgl-1, rig-1, sax-3, scpl-3, sdn-1, selt-1.1, set-19, set-20, sfrp-1, skr-19, skr-21, smp-1, soem-1, somi-1, sox-2, spc-1, sto-1, sup-12, sup-37, swan-2, syd-2, syd-9, syx-3, T09B4.5, T24B8.3,
T26C12.3, tbx-2, tlp-1, toca-1, tsp-17, ttbk-7, ttyh-1, unc-115, unc-120, unc-130, unc-62, unc-84, vab-23, vab-3, W03G11.4, W04A8.4, Y119C1B.10, Y48G1C.12, Y54E10BL.3, zag-1, zfp-1, ZK287.1, ZK484.3, ZK512.1, ztf-13
